spaced
Homo sapiens, Harmonizome dataset GeneRIF Biological Term Annotations

Set type: biological term
Association: gene-biological term associations from literature-supported statements describing functions of genes
Measurement: association by literature curation

Genes (16):
- ABCB1 (ATP binding cassette subfamily B member 1)
- CBX1 (chromobox 1)
- CGB5 (chorionic gonadotropin subunit beta 5)
- DUSP1 (dual specificity phosphatase 1)
- ESR1 (estrogen receptor 1)
- ETS2 (ETS proto-oncogene 2, transcription factor)
- MCTP1 (multiple C2 and transmembrane domain containing 1)
- MCTP2 (multiple C2 and transmembrane domain containing 2)
- MDM2 (MDM2 proto-oncogene)
- MID1 (midline 1)
- NR1H2 (nuclear receptor subfamily 1 group H member 2)
- PCNA (proliferating cell nuclear antigen)
- RXRA (retinoid X receptor alpha)
- SELL (selectin L)
- TP53 (tumor protein p53)
- USP7 (ubiquitin specific peptidase 7)
